Relations of Homo sapiens CAMSAP1 in curated interaction databases, through Pathway Commons

CAMSAP1 interacts with ARHGEF2 (BioGRID) [PMID 29089450]; ARL8B (BioGRID) [PMID 35844135]; BICD2 (BioGRID) [PMID 28718761]; BORCS6 (BioGRID) [PMID 34079125]; CAMK2D (IntAct) [PMID 29426014]; CAMSAP2 (BioGRID) [PMID 34079125]; CANX (IntAct/BioGRID) [PMID 29568061]; CENPJ (IntAct/BioGRID) [PMID 26638075]; CEP104 (IntAct/BioGRID) [PMID 26638075]; CEP120 (IntAct/BioGRID) [PMID 26638075]; CEP128 (IntAct/BioGRID) [PMID 26638075]; CEP135 (IntAct/BioGRID) [PMID 26638075]; CEP162 (IntAct/BioGRID) [PMID 26638075]; CEP170 (IntAct/BioGRID) [PMID 26638075]; CEP44 (IntAct/BioGRID) [PMID 26638075]; CLIP1 (BioGRID) [PMID 34079125]; CTAG1A (IntAct/BioGRID) [PMID 32296183]; CTAG1B (IntAct/BioGRID) [PMID 32296183]; DCTN1 (IntAct/BioGRID) [PMID 26638075, 34079125]; DERL1 (BioGRID) [PMID 34079125]; DYRK1A (BioGRID) [PMID 31024071]; EGLN3 (IntAct/BioGRID) [PMID 26972000]; ESR2 (BioGRID) [PMID 29509190]; GSK3A (BioGRID) [PMID 36779422]; GSK3B (BioGRID) [PMID 36779422].
CAMSAP1 interacts with HDAC1 (BioGRID) [PMID 34709266]; HERC2 (IntAct) [PMID 29426014]; HMGA1 (IntAct/BioGRID) [PMID 30021884]; HRAS (BioGRID) [PMID 30639242]; KDM1A (BioGRID) [PMID 34709266]; KIAA0753 (IntAct/BioGRID) [PMID 26638075]; KIF2A (BioGRID) [PMID 34079125]; KIF3A (BioGRID) [PMID 33961781]; KRT8 (BioGRID) [PMID 34079125]; LCA5 (IntAct/BioGRID) [PMID 26638075]; MAP1LC3A (IntAct/BioGRID) [PMID 35044719]; MAP1LC3B (IntAct/BioGRID) [PMID 35044719]; MAPRE1 (BioGRID) [PMID 34079125]; MAPRE3 (BioGRID) [PMID 34079125]; MED4 (IntAct/BioGRID) [PMID 25281560]; MFHAS1 (BioGRID) [PMID 33961781]; MRFAP1L1 (BioGRID) [PMID 33961781]; NAA40 (BioGRID) [PMID 33916271]; NDC80 (BioGRID) [PMID 34079125]; NIN (BioGRID) [PMID 28718761]; NINL (IntAct/BioGRID) [PMID 26638075, 28718761]; NTRK1 (BioGRID) [PMID 25921289]; ODF2 (IntAct/BioGRID) [PMID 26638075]; PCM1 (IntAct/BioGRID) [PMID 26638075, 34079125]; POC1A (IntAct/BioGRID) [PMID 26638075].
CAMSAP1 interacts with PRKAR1B (IntAct/BioGRID) [PMID 32296183]; PXN (BioGRID) [PMID 34079125]; RBPJ (IntAct/BioGRID) [PMID 25609649]; RCOR1 (BioGRID) [PMID 34709266]; REEP5 (BioGRID) [PMID 34079125]; RET (BioGRID) [PMID 26638075, 34079125]; RNF43 (BioGRID) [PMID 34702444]; SFN (IntAct/BioGRID) [PMID 36931259]; SIRT6 (BioGRID) [PMID 34244565]; SKIL (BIND/IntAct/BioGRID) [PMID 15231748]; SMAD1 (BIND/IntAct/BioGRID) [PMID 15231748]; SMAD9 (BIND/IntAct/BioGRID) [PMID 15231748]; SPICE1 (IntAct/BioGRID) [PMID 26638075]; SPTBN1 (IntAct) [PMID 24117850]; SRPK2 (BioGRID) [PMID 26167880]; SSX2IP (IntAct/BioGRID) [PMID 26638075]; STAU1 (BioGRID) [PMID 36232890]; STIM1 (BioGRID) [PMID 34079125]; SYNE3 (BioGRID) [PMID 34079125]; TIPARP (BioGRID) [PMID 35439318]; TMT1A (BioGRID) [PMID 34079125]; TNIP2 (BioGRID) [PMID 27609421]; TOP3B (BioGRID) [PMID 35748872]; TRIM36 (BioGRID) [PMID 34079125]; TRIM37 (BioGRID) [PMID 32908313].
CAMSAP1 interacts with TRIM67 (BioGRID) [PMID 36215168]; TUBB4B (BioGRID) [PMID 35271311]; USP7 (BioGRID) [PMID 36243803]; VIRMA (BioGRID) [PMID 29507755]; VPS33B (BioGRID) [PMID 29778605]; YWHAB (IntAct/BioGRID) [PMID 36931259]; YWHAE (IntAct/BioGRID) [PMID 36931259]; YWHAG (IntAct/BioGRID) [PMID 36931259]; YWHAH (IntAct/BioGRID) [PMID 36931259]; YWHAQ (IntAct/BioGRID) [PMID 36931259]; YWHAZ (IntAct/BioGRID) [PMID 35271311, 36931259]; ZYX (BioGRID) [PMID 34079125].